Organism: Homo sapiens
Source: Enrichr library Rare Diseases AutoRIF ARCHS4 Predictions
Set type: genes associated with a disease
Resource: https://amp.pharm.mssm.edu/geneshot/

Genes (200):
ABCD1, ACSL1, ADORA2A, ADPRH, AMPD3, ANAPC2, ANXA11, AP5Z1, APOC1, ARAP1, ARHGAP31, ARHGAP4, ARHGEF10L, ARHGEF11, ARHGEF2, ARID5A, ARSA, ATF5, BCL3, C1QA, C1QC, C2, CAPZB, CCR5, CD163,
CD274, CD4, CD40, CD68, CEBPB, CFB, CH507-9B2.1, CHMP4B, CLASRP, CLCN7, CMTR1, CREG1, CSF1R, CSK, CTDSP1, CTSB, CTSD, CTSH, CTSZ, CYBA, CYTH1, DHX58, DNM2, DOT1L, DPP7,
EFHD2, EHBP1L1, EHD1, ELF4, ELL, EMILIN2, EML3, FBRS, FCGRT, FOLR2, FURIN, GAA, GAK, GBP2, GNAI2, GPR132, GPR84, GRAMD1A, GRINA, GRK2, GRN, H6PD, HCK, HELZ2, HLA-A,
HLA-DPB1, HLA-DRB1, ICAM1, IFI30, IL10RA, IL1RN, IL27, IL4R, IRF5, IRF7, ISY1-RAB43, KCNN4, KCNQ1, KHNYN, KLF13, LAMP1, LAP3, LAPTM5, LGALS9, LILRB1, LILRB2, LILRB4, MAN2B1, MAP3K11, MAPKAPK2,
MGAT1, MINK1, MLLT6, MMP19, MOGS, MSC, MVP, MYO1G, MYO9B, NFKB1, NFKB2, NFKBIE, NINJ1, NIPAL4, NUCB1, OGFR, OSCAR, PARP10, PARP12, PFKFB3, PHRF1, PIK3R5, PILRA, PIM3, PLAUR,
PLEKHM2, PLEKHO1, PLEKHO2, PML, PNPLA6, PPP1R12C, PPP1R18, PPP6R1, PRKCD, PSAP, PTPN1, RAB35, RAB7B, RAPGEF1, RELB, REXO1, RHOG, RIPK1, RNF19B, RP5-966M1.6, SBNO2, SDF4, SEPTIN9, SH3BP1, SHFL,
SIGLEC1, SIRPA, SLAMF1, SLAMF7, SLC15A3, SLC2A6, SLC38A10, SLC66A2, SOCS1, SOCS3, SPHK1, SPI1, SPSB1, SQOR, SRC, STAB1, STAT5A, STAT6, SUN2, TAP1, TBC1D2B, TCIRG1, TGFB1, TICAM1, TMBIM1,
TMEM127, TMEM259, TNFAIP2, TNFRSF14, TNFRSF1B, TNIP1, TOM1, TPCN1, TPP1, TRAF1, TRIM25, TRIP10, TSPAN33, TYK2, TYMP, UNC93B1, UPF1, USF2, VASP, WDR81, XAB2, XXBAC-BPG116M5.17, ZC3H12A, ZNF710, ZNF865

Gene set: Mixed connective tissue disease
